Organism: Caenorhabditis elegans
Source: Gene Ontology annotations
Aspect: molecular function
Evidence codes: IEA electronic annotation

Genes annotated directly: enables, IEA (6):
- msh-6 (DNA mismatch repair protein)
- mlh-1 (DNA mismatch repair protein S5 domain-containing protein)
- pms-2 (Mismatch repair endonuclease PMS2)
- him-14 (MutS protein homolog him-14)
- msh-5 (MutS protein homolog 5)
- msh-2 (DNA mismatch repair proteins mutS family domain-containing protein)

GO term: mismatched DNA binding
Binding to a double-stranded DNA region containing one or more mismatches.
Identifier: GO:0030983
Synonyms: mispair binding; mispaired DNA binding
Parent terms: is a double-stranded DNA binding
